phosphatidylserine metabolic process
Aspergillus nidulans FGSC A4, Gene Ontology annotations

The chemical reactions and pathways involving phosphatidylserines, any of a class of glycerophospholipids in which the phosphatidyl group is esterified to the hydroxyl group of L-serine. They are important constituents of cell membranes.

Identifier: GO:0006658
Synonyms: phosphatidylserine metabolism
Parent terms: is a modified amino acid metabolic process; is a glycerophospholipid metabolic process
Child terms with annotated genes: phosphatidylserine biosynthetic process (1); phosphatidylserine catabolic process (1)
Aspect: biological process
Evidence codes: IEA electronic annotation

Genes annotated directly (2):
- ANIA_10701 (CDP-diacylglycerol-serine O-phosphatidyltransferase): involved in, IEA
- cds1 (phosphatidate cytidylyltransferase): involved in, IEA

Further genes annotated to more specific terms (1):
atg15
